# MEDRONIC ACID

Organism: Homo sapiens
Source: DGIdb

Targets (4):
- BAZ2B (bromodomain adjacent to zinc finger domain 2B): DTC
- CA1 (carbonic anhydrase 1): DTC
- EHMT2 (euchromatic histone lysine methyltransferase 2): DTC
- KDM4E (lysine demethylase 4E): DTC
